# PMC5364060-NIHMS808256-supplement-supp table1.xlsx-EG1 Pathways Up - Genes-Adipogenesis

Organism: Homo sapiens
Source: Enrichr library Rummagene signatures
Set type: gene sets mined from supplementary tables of open-access papers
Resource: https://rummagene.com/

Labelled up (61):
PTGER3, SULT1A2, EPHX2, SLC25A1, GPD2, TST, MYLK, SULT1A1, CAVIN1, COQ5, PHYH, ATP1B3, ELOVL6, NMT1, NDUFS3, MGST3, SLC25A10, SULT1A3, ECHS1, REEP6, DECR1, SCARB1, AGPAT3, HIBCH, SPARCL1,
ARAF, PPARG, SUCLG1, DLAT, ACO2, GPHN, SULT1A4, REEP5, ECH1, ACADM, FAH, SDHB, CHUK, ACAA2, GHITM, PEMT, QDPR, SLC19A1, NKIRAS1, IDH3A, SAMM50, MRPL15, IDH3G, COQ3, ADIPOR2,
UCK1, CD302, DNAJC15, PGM1, CAT, SSPN, MCCC1, LIFR, PTCD3, ABCB8, ITGA7

Study: PMC5364060
